Organism: Drosophila melanogaster
Source: FlyEnrichr library GO Biological Process 2018
Set type: genes annotated to a Gene Ontology biological process

Genes (9):
chico, CRIF, hid, iPLA2-VIA, Nse1, Nse4, p53, puc, Trap1

Gene set: positive regulation of response to stimulus (GO:0048584)
